CCNB2 (Homo sapiens): relations recorded in curated interaction databases

CCNB2 interacts with ATR (BioGRID) [PMID 22939629]; AURKA (IntAct/DIP) [PMID 24358021]; CCDC14 (BioGRID) [PMID 24613305]; CCNB1 (IntAct/BioGRID) [PMID 19879842, 26344197]; CCNE2 (IntAct/DIP) [PMID 24358021]; CDC25C (IntAct/BioGRID) [PMID 27880917]; CDH1 (BioGRID) [PMID 25468996]; CDK1 (BIND/IntAct/DIP/BioGRID/HPRD) [PMID 7737117, 8070405, 8313904, 9926943, 19879842, 23602568 and 9 more]; CDK17 (BioGRID) [PMID 33961781]; CDK2 (BIND/IntAct/DIP/BioGRID/HPRD) [PMID 15232106, 23455922, 24358021, 26186194, 28514442, 33961781]; CDK5 (BioGRID) [PMID 36736316]; CDK7 (BioGRID) [PMID 26344197]; CDKN1A (BIND/IntAct/BioGRID/HPRD) [PMID 15232106, 33961781]; CDKN1B (IntAct/DIP/BioGRID) [PMID 24358021, 33961781, 34591612]; CDKN1C (BioGRID) [PMID 33961781]; CEP128 (IntAct/BioGRID) [PMID 26638075]; CIRBP (BioGRID) [PMID 26344197]; CKS1B (IntAct/BioGRID) [PMID 19786724, 28514442, 33961781]; CKS2 (IntAct/BioGRID) [PMID 19786724, 28514442, 33961781]; CREB1 (BioGRID) [PMID 33961781]; CRHBP (IntAct/BioGRID) [PMID 26186194, 28514442, 33961781]; CSNK2A2 (BioGRID) [PMID 35271311]; DDX17 (IntAct/DIP) [PMID 24358021]; DDX3Y (BioGRID) [PMID 26344197, 33961781]; DIAPH3 (BioGRID) [PMID 26344197].
CCNB2 interacts with EFNA4 (BioGRID) [PMID 33961781]; FAM163B (BioGRID) [PMID 33961781]; FAM234B (IntAct/BioGRID) [PMID 28514442, 33961781]; FLNA (IntAct) [PMID 17408621]; GHITM (IntAct/BioGRID) [PMID 28514442, 33961781]; GMPPB (IntAct/BioGRID) [PMID 26186194, 28514442, 33961781]; H4C1 (BioGRID) [PMID 30804502]; H4C11 (BioGRID) [PMID 30804502]; H4C12 (BioGRID) [PMID 30804502]; H4C13 (BioGRID) [PMID 30804502]; H4C14 (BioGRID) [PMID 30804502]; H4C15 (BioGRID) [PMID 30804502]; H4C16 (BioGRID) [PMID 30804502]; H4C2 (BioGRID) [PMID 30804502]; H4C3 (BioGRID) [PMID 30804502]; H4C4 (BioGRID) [PMID 30804502]; H4C5 (BioGRID) [PMID 30804502]; H4C6 (BioGRID) [PMID 30804502]; H4C8 (BioGRID) [PMID 30804502]; H4C9 (BioGRID) [PMID 30804502]; HNRNPD (IntAct/DIP) [PMID 24358021]; HNRNPLL (BioGRID) [PMID 26344197]; HRAS (IntAct) [PMID 30194290]; HSD17B11 (BioGRID) [PMID 34079125]; KRAS (IntAct/BioGRID) [PMID 30194290].
CCNB2 interacts with KRT73 (IntAct/BioGRID) [PMID 26496610]; LMBR1L (BioGRID) [PMID 31073040]; MAD1L1 (BioGRID) [PMID 33961781]; MCM2 (BIND/IntAct/BioGRID/HPRD) [PMID 15232106]; MIB1 (BioGRID) [PMID 31462741]; NCBP3 (BioGRID) [PMID 33961781]; NDC80 (BioGRID) [PMID 34079125]; NIN (IntAct/BioGRID) [PMID 26638075, 28718761]; NONO (IntAct/DIP) [PMID 24358021]; NRAS (IntAct) [PMID 30194290]; PAXIP1 (IntAct/BioGRID) [PMID 26496610]; PCM1 (IntAct/BioGRID) [PMID 26638075, 33961781, 34079125]; PDS5A (IntAct/BioGRID) [PMID 26496610]; PKMYT1 (IntAct/BioGRID) [PMID 26496610, 32707033, 33961781, 35271311]; PLEKHA4 (BioGRID) [PMID 31091453]; RET (BioGRID) [PMID 26638075, 33961781, 34079125]; RNASEH2C (BioGRID) [PMID 26344197]; SCAF4 (IntAct/BioGRID) [PMID 26496610]; SCML2 (IntAct/DIP) [PMID 24358021]; SEPTIN9 (IntAct/DIP) [PMID 24358021]; SKP1 (BioGRID) [PMID 33961781]; TGFBR2 (BioGRID/HPRD) [PMID 9926943]; TJP2 (BioGRID) [PMID 34079125]; TMEM53 (BioGRID) [PMID 33961781]; TMT1A (BioGRID) [PMID 34079125].
CCNB2 interacts with TSPYL2 (BioGRID) [PMID 18591933]; USP3 (IntAct/DIP) [PMID 24358021]; VAPA (IntAct/BioGRID) [PMID 28514442, 33961781]; VAPB (IntAct/BioGRID) [PMID 26186194, 28514442, 33961781]; WDFY1 (IntAct/BioGRID) [PMID 28514442, 33961781]; XPO1 (BioGRID) [PMID 26673895].
CCNB2 is in a complex with CCNB1 (CORUM) [PMID 7903056]; CCND1 (CORUM) [PMID 7903056]; CDK1 (IntAct/CORUM) [PMID 7903056, 8070405, 14681455]; CDKN1A (CORUM) [PMID 7903056]; PCNA (CORUM) [PMID 7903056].